Organism: Rattus norvegicus
Source: Alliance of Genome Resources disease annotations
Evidence codes: IEA electronic annotation

Associated genes (1):
- Dlg3 (discs large MAGUK scaffold protein 3): implicated via orthology, IEA based on DLG3 (Hsa)

Disease: non-syndromic X-linked intellectual disability 90
A non-syndromic X-linked intellectual disability characterized by moderate to severe intellectual disability that has material basis in hemizygous mutation in the DLG3 gene on chromosome Xq13.1.
Identifier: DOID:0112041
Synonyms: DLG3-RELATED CONDITION; DLG3-related disorder; INTELLECTUAL DISABILITY, X-LINKED 90; MRX90; XLID90; X-linked intellectual developmental disorder 90
Parent terms: is a non-syndromic X-linked intellectual disability; is a X-linked recessive disease
